Organism: Homo sapiens
Source: Harmonizome dataset Pathway Commons Protein-Protein Interactions
Set type: interacting protein
Association: protein-protein associations from low-throughput or high-throughput protein-protein interaction data
Measurement: association by data aggregation

Genes (101):
CAMK2A NFATC2 TNNT3 CALM1 MYL2 TCAP SYT5 MYBPC3 SLC17A7 ACTA2 VAMP2 SNAP25 AKAP9 TPM3 TSPOAP1 RIMS1 UNC13B TPM4 RASGRP2 SLC50A1 RHO NFATC3 CNGB1 MYL3 PRKCB
GRIN2A STX1A MYH3 MYH8 CAMK2B MYBPC1 VCL PPP3CA GRIN2D GRIN1 MYL6 NEFL MYH6 PPFIA4 MYBPC2 TTN DLG4 PPFIA3 TPM2 PRKCZ TNNI1 UBC PPP3CB STXBP1 CPLX1
TPM1 PYGL ACTG2 TMOD1 SYT1 PRKCA NEB MYL4 ITGA1 RASGRF2 TNNI3 PXN RAB3A TNNC1 PPFIA1 LMOD1 VIM RASGRP1 RASGRP4 CAMK2D ACTN2 PYGB ACTN3 ITGB5 MYL6B
DES MYL12B TNNI2 PPFIA2 SORBS3 TLN1 CALD1 TNNT2 SORBS1 TNNC2 MYH11 CNGA1 TRPV1 PPP3R1 GRIN2C PLA2G4A NFATC1 MYL1 PRKCD MYL9 TNNT1 RASGRF1 CAMK2G DMD PYGM
GRIN2B

Set: TRPV2
transient receptor potential cation channel, subfamily V, member 2. This gene encodes an ion channel that is activated by high temperatures above 52 degrees Celsius. The protein may be involved in transduction of high-temperature heat responses in sensory ganglia. It is thought that in other tissues the channel may be activated by stimuli other than heat. [provided by RefSeq, Jul 2008] (NCBI Entrez Gene Database, 51393)
Link: http://www.ncbi.nlm.nih.gov/gene/51393
